# GOBP_HOST_MEDIATED_PERTURBATION_OF_VIRAL_RNA_GENOME_REPLICATION

Organism: Mus musculus
Source: MSigDB 2026.2.Mm, GO biological process

host-mediated perturbation of viral RNA genome replication

Members (6):
Vapb, Fmr1, Ddx56, Tmem41b, Fbxl2, Phb1

Exact source: GO:0044830
